TDO2 (Homo sapiens): relations recorded in curated interaction databases

TDO2 interacts with AHCYL1 (IntAct) [PMID 32814053]; ASMTL (IntAct/BioGRID/HPRD) [PMID 16189514, 24722188, 25416956, 28514442, 32296183, 33961781]; ATP6V1H (IntAct) [PMID 27107014]; CALR (IntAct) [PMID 32814053]; CDH1 (IntAct) [PMID 32814053]; DLST (IntAct) [PMID 32814053]; DPM1 (IntAct/BioGRID) [PMID 25416956, 25910212]; E2F1 (BIND) [PMID 12808131]; EIF4E (IntAct/BioGRID) [PMID 24722188, 25416956]; KDM1A (IntAct/BioGRID) [PMID 23455924]; LMNA (BioGRID) [PMID 24623722]; LNX1 (IntAct/BioGRID) [PMID 32296183]; MEOX2 (BioGRID) [PMID 24722188]; MOB1A (IntAct/BioGRID) [PMID 25416956, 32296183]; MOB3C (IntAct/BioGRID) [PMID 25416956]; NEK7 (IntAct) [PMID 32814053]; NGB (IntAct/BioGRID) [PMID 25416956, 32296183]; NMNAT1 (IntAct/BioGRID) [PMID 24722188, 32296183]; NR1D1 (IntAct/BioGRID) [PMID 32296183]; PICK1 (IntAct/BioGRID) [PMID 32296183]; PM20D2 (IntAct/BioGRID) [PMID 32296183]; PRMT6 (IntAct/BioGRID) [PMID 23455924]; PSMA1 (IntAct/BioGRID) [PMID 25416956]; REL (IntAct/BioGRID) [PMID 24722188]; RNF43 (BioGRID) [PMID 34702444].
TDO2 interacts with SDCBP (IntAct/BioGRID) [PMID 24722188, 25416956, 32296183]; SDCBP2 (IntAct/BioGRID) [PMID 25416956, 31515488]; ZFYVE26 (IntAct/BioGRID) [PMID 25416956, 32296183].